# calmodulin-dependent protein phosphatase activity

Organism: Dictyostelium discoideum
Source: Gene Ontology annotations
Aspect: molecular function
Evidence codes: IBA biological aspect of ancestor; IDA direct assay; IEA electronic annotation

Catalysis of the reaction: protein serine/threonine phosphate + H2O = protein serine/threonine + phosphate, dependent on the presence of calcium-bound calmodulin.

Genes annotated directly (2):
- DDB_G0281975 (hypothetical protein): enables, IEA
- canA (CaM-dependent protein phosphatase, catalytic subunit): enables, IDA PMID:11352578; IEA; IBA

Identifier: GO:0033192
Synonyms: calcium- and calmodulin-dependent protein phosphatase activity; calcium/calmodulin-dependent protein phosphatase activity
Parent terms: is a calcium-dependent protein serine/threonine phosphatase activity
